Organism: Mus musculus
Source: MSigDB 2026.2.Mm, Mammalian Phenotype Ontology

Members (208):
1600014C10Rik, Aars1, Abcd2, Acbd5, Acer3, Acp2, Adamts4, Adgrg1, Aff1, Afg3l2, Aga, Agtpbp1, Aifm1, Akap12, Als2, Ank1, Ank3, Ankfy1, Ap4b1, Ap5z1, Apc2, Arcn1, Arsa, Arsg, Ass1,
Astn1, Atf2, Atm, Atoh1, Atp2b2, Atp7a, Atxn1, Atxn2, Atxn3, Atxn7, B4galt2, Bcl2l2, Bicd2, Bmi1, Btbd9, Cacna1a, Cacna1g, Cacna2d2, Cadps2, Camk4, Ccnd2, Ccr10, Cdk5r1, Cend1, Cers1,
Chmp1a, Chp1, Cit, Clcn7, Clec16a, Cln3, Cmya5, Cntn1, Cntnap1, Coq8a, Cp, Crybb2, Ctnna2, Cxcr4, Dab1, Dab2ip, Dgkg, Dner, Dnm1, Dpysl5, Ebf2, Edaradd, Eef1a2, Egfr, Eif2b5,
Elp2, Enho, Epm2a, Erbb3, Fa2h, Fgf17, Fmr1, Foxp2, Fuca1, Fzd4, Galt, Gas1, Gjc2, Glb1, Gli3, Glrb, Gm2a, Gmppa, Gnpat, Gnptab, Golga2, Gpr37l1, Grid2, Herc1, Herc2,
Hexb, Hgs, Hgsnat, Hsd17b4, Idua, Immt, Inpp4a, Inpp5a, Ip6k3, Ireb2, Kcnd3, Kcnj6, Kif14, Kl, Lmnb2, Lpin2, Lrp8, Lyst, Map1a, Map1b, Map2, Mapk8ip2, Marveld1, Matr3, Micu1,
Mid1, Morc2a, Msx2, Mtcl1, Mthfr, Myh10, Myo5a, Naglu, Ncoa1, Ndufa1, Ndufs4, Npc1, Npc2, Nr1d1, Ntrk2, Pafah1b1, Pax6, Pex2, Pfdn5, Phyh, Phyhipl, Pi4k2a, Pianp, Pitpna, Plaa,
Plxnb2, Pomk, Ppt1, Prex2, Prkcg, Prmt8, Prnp, Psap, Pura, Pvalb, Qki, Rb1, Reln, Rmdn3, Rora, Rpl27a, Rreb1, Sacs, Scn8a, Scyl1, Sgce, Sil1, Skor2, Slc1a3, Slc25a46,
Slc9a1, Slc9a6, Smpd1, Sparcl1, Spg11, Sptbn2, Srrm3, Stard9, Stk38l, Stub1, Sumf1, Sun1, Taco1, Ten1, Thrb, Tmem176b, Tor1a, Tpp1, Trim2, Trp53, Trpc3, Twnk, Ube4b, Ugt8a, Unc5c,
Usp14, Vim, Wdr45, Wdr81, Wwox, Zfp212, Zfp423, Zfyve26

Set: MP_ABNORMAL_CEREBELLAR_PURKINJE_CELL_LAYER_MORPHOLOGY
any structural anomaly of the cell layer that lies just underneath the molecular layer of the cerebellar cortex; it contains the neuronal cell bodies of the Purkinje cells that are arranged side by side in a single layer, and candelabrum interneurons are vertically oriented between the Purkinje cells
Exact source: MP:0000875
